Duchenne muscular dystrophy
Homo sapiens, Rat Genome Database disease ontology annotations

A muscular dystrophy that has material basis in X-linked mutations in the DMD gene found on the X chromosome. It is characterized by rapidly progressing muscle weakness and muscle atrophy initially involving the lower extremities and eventually affecting the whole body. It affects males whereas females can be carriers. The symptoms start before the age of six and may appear at infancy.

Identifier: DOID:11723
Synonyms: childhood pseudohypertrophic muscular dystrophy; DMD; Duchenne and Becker muscular dystrophy; Duchenne-Becker muscular dystrophy; Duchenne type progressive muscular dystrophy; DYSTROPHINOPATHIES
Parent terms: is a X-linked recessive disease; is a muscular dystrophy
Evidence codes: EXP inferred from experiment; IAGP association of genotype and phenotype; IDA direct assay; IEP expression pattern; IMP mutant phenotype; ISO sequence orthology; ISS sequence or structural similarity

Genes annotated directly (16):
- CTSS (cathepsin S): ISS from MouseDO
- STXBP1 (syntaxin binding protein 1): ISO PMID:26604869
- DMD (dystrophin): EXP from CTD PMID:10939566; IAGP from ClinVar; IAGP from OMIM; 181 more | treatment, IDA PMID:24010700
- CCL2 (C-C motif chemokine ligand 2): EXP from CTD PMID:21641384
- NOS1 (nitric oxide synthase 1): IEP PMID:9542584
- TGFB1 (transforming growth factor beta 1): EXP from CTD PMID:21641384
- POSTN (periostin): EXP from CTD PMID:21641384
- ITGA7 (integrin subunit alpha 7): treatment, IMP PMID:23319059
- MMP9 (matrix metallopeptidase 9): treatment, ISO PMID:23977226
- TIMP2 (TIMP metallopeptidase inhibitor 2): IEP PMID:15616792
- STX1B (syntaxin 1B): ISO PMID:26604869
- PLA2G6 (phospholipase A2 group VI): IEP PMID:22934738
- UTRN (utrophin): IAGP from ClinVar PMID:25741868; ISO PMID:9288751
- CD4 (CD4 molecule): EXP from CTD PMID:21641384
- DAG1 (dystroglycan 1): IDA PMID:15833425; IEP PMID:11445638; IEP PMID:7630355
- AKAP6 (A-kinase anchoring protein 6): ISO PMID:14511675
